Organism: Homo sapiens
Source: Gene Ontology annotations
Aspect: biological process
Evidence codes: NAS non-traceable author statement

Genes annotated directly (1):
- PGM3 (phosphoglucomutase 3): involved in, NAS PMID:11004509

Further genes annotated to more specific terms (2):
GNPDA1, GNPDA2

GO term: D-glucosamine metabolic process
The chemical reactions and pathways involving glucosamine (2-amino-2-deoxyglucopyranose), an aminodeoxysugar that occurs in combined form in chitin.
Identifier: GO:0006041
Synonyms: chitosamine metabolic process; chitosamine metabolism; glucosamine metabolic process; glucosamine metabolism
Parent terms: is a amino sugar metabolic process
Child terms with annotated genes: D-glucosamine catabolic process (2)
